TMEM40 (Homo sapiens): relations recorded in curated interaction databases

TMEM40 interacts with AGPAT1 (BioGRID) [PMID 33961781]; C18orf21 (BioGRID) [PMID 33961781]; CCR1 (BioGRID) [PMID 33961781]; CDK15 (IntAct/BioGRID) [PMID 28514442, 33961781]; CFTR (IntAct/BioGRID) [PMID 26618866, 35156780]; GOT1 (BioGRID) [PMID 33961781]; GUCY1A1 (BioGRID) [PMID 33961781]; OR2A4 (BioGRID) [PMID 33961781]; PHF11 (BioGRID) [PMID 33961781]; RNF115 (BioGRID) [PMID 33961781].